Gene set: 18480837-SuppTable1
Species: Homo sapiens
Database: Harmonizome dataset GeneSigDB Published Gene Signatures
Study: PMID:18480837
Link: http://genesigdb.org/genesigdb/signaturedetail.jsp?signatureId=18480837-SuppTable1
Set type: PubMedID
Association: gene-PubMedID associations by PubMedID of publication reporting gene signature
Measurement: association by data aggregation

Genes (82):
ACAT2 AP3M1 ARRDC3 AZIN1 B2M BCL2A1 BTN2A2 C4BPA CAPN15 CCL20 CCL23 CCL3 CCL4 CCNL1 CD44 CD83 CKAP4 CNGB1 CXCL2 DDIT4 DDX28 DNAJA1 DUSP2 DUSP5 EDN1
EREG ETS2 FCAR FOSB GADD45B GAPDH GCH1 GPR65 GUSB HCST HLA-G ICAM1 ID2 IER3 IER5 IL1A IL1RN IL23A KLF10 KLF5 LAMB3 LIMS1 MAFF MAP3K8 MYLIP
NBN NFE2 NFKBIE NFKBIZ NR4A2 OSM PDE4B PFKFB3 PHACTR1 PLAU PLAUR PLEK PLEKHG2 PLK2 PPP1R15A PRNP PTGS2 PTX3 RABGEF1 SLC35B2 SLC7A5 SOD2 SOX4 TAGAP TBCC
TNF TNFAIP3 TNFAIP6 TRIB1 XBP1 ZFP36 ZNF217
